Organism: Mus musculus
Source: MSigDB 2026.2.Mm, GO molecular function

Members (19):
Dusp1, Dusp26, Dusp9, Dusp16, Dusp8, Dusp13b, Dusp7, Dusp29, Dusp18, Dusp4, Dusp2, Ppa1, Dusp5, Dusp3, Dusp10, Styxl2, Dusp6, Dusp21, Dusp14

Gene set: GOMF_MAP_KINASE_PHOSPHATASE_ACTIVITY
MAP kinase phosphatase activity
Exact source: GO:0033549
